Organism: Caenorhabditis elegans
Source: WormEnrichr library GO Biological Process AutoRIF Predicted zscore
Set type: genes predicted for the term from their co-expression with genes already linked to it

Genes (200):
abts-3, acy-1, aex-3, apa-2, apl-1, arcp-1, atgp-1, attf-4, B0198.3, bam-2, bug-1, C02B10.3, C03H5.6, C29H12.6, C35E7.4, cbp-1, ccb-1, cdh-1, cdka-1, cest-19, cfi-1, che-12, che-3, ckr-2, cla-1,
clip-1, cls-3, cmk-1, cpna-5, ctbp-1, daf-19, daf-3, daf-5, ddr-1, ddr-2, dep-1, dgk-1, dgk-3, DH11.5, dip-2, dop-5, dpy-21, dsh-1, dyn-1, egl-10, egl-19, egl-2, egl-30, exc-7, F10E7.9,
F25F8.1, F26F12.3, F28E10.1, F32B5.7, F33G12.6, F47G4.4, F54C8.6, F54E4.3, F57A8.1, fln-2, fmi-1, fmil-1, frm-3, gar-2, gbb-1, glc-3, gogo-1, gpa-7, gpb-1, gpcp-1, grk-1, H10E21.5, hda-4, hif-1, hlb-1,
hlh-30, ida-1, ilcr-1, inx-1, jac-1, jip-1, jmjd-3.1, jnk-1, jph-1, K05F1.6, K09F5.6, klc-2, lad-2, ldb-1, let-526, lgc-39, lin-14, lin-17, lin-59, lrch-1, M02E1.1, M03C11.1, madd-2, madd-4, magi-1,
mapk-15, marc-5, max-1, mfsd-6, mig-10, mig-38, mig-39, miz-1, mpz-1, myrf-2, ncam-1, ncx-3, nhl-3, nhr-1, nlr-1, nrx-1, nsy-1, olrn-1, pac-1, pitp-1, plc-1, plx-2, ptl-1, ptp-1, ptp-3,
ptr-5, qui-1, R04E5.8, rbf-1, rgs-1, rgs-6, rhgf-1, rig-1, rig-3, rpm-1, sad-1, sax-3, scd-1, shn-1, sipa-1, slo-1, sma-9, spc-1, sup-37, syd-1, syd-2, syg-1, syg-2, T28D6.4, tag-278,
ten-1, toca-1, toe-4, tol-1, tpa-1, trk-1, trp-2, ttx-1, ttyh-1, twk-2, ubc-17, unc-1, unc-10, unc-103, unc-104, unc-13, unc-14, unc-16, unc-18, unc-2, unc-33, unc-36, unc-41, unc-44, unc-51,
unc-53, unc-7, unc-70, unc-73, unc-79, unc-80, unc-9, vab-3, W03G11.4, W05H12.1, W06H8.6, wdfy-3, Y39G10AR.11, Y43F8C.3, Y47A7.2, Y54G2A.26, Y64G10A.7, Y73F8A.5, Y97E10AR.1, zag-1, zfh-2, zfp-1, ZK265.7, ZK287.1, zoo-1

Set: regulation of GTPase activity (GO:0043087)
